# STOP1 binding targets

Organism: Arabidopsis thaliana
Source: Plant Cistrome DAP-seq (O'Malley et al. 2016)
Assay: DAP-seq on native, methylated leaf genomic DNA
Peaks: 118
Target rule: peak summit from 1,000 bp upstream to 200 bp downstream of the gene start

Genes with a peak near their start (31):
ACA1, ALMT1, ASB1, AT1G05136, AT1G15825, AT1G15830, AT1G54230, AT2G01023, AT2G46900, AT3G14452, AT3G41761, AT3G41762, AT3G41979, AT3G49668, AT4G12220, AT4G12230, AT5G07572, AT5G10340, AT5G13900, AT5G22890, AT5G38200, AT5G38910, CIPK23, GDH2, GSA1,
HS1, LHCB6, PLIM2b, SLT1, UBC16, WRKY42

Family: C2H2
Product: C2H2 and C2HC zinc fingers superfamily protein
GEO sample: GSM1925253
